Organism: Schizosaccharomyces pombe
Source: PomBase single-locus phenotype annotations

Genes whose perturbation gives this phenotype (1):
- gls2 (glucan 1,3-alpha-glucosidase Gls2): gls2delta (deletion, Substance quantification) PMID:30389790

Phenotype: normal cell wall monosaccharide composition during vegetative growth
A physical cellular phenotype observed in the vegetative growth phase of the life cycle in which the levels and proportions of monosaccharides in the cell wall are normal (i.e. indistinguishable from wild type).
Identifier: FYPO:0007030
Parent terms: is a normal subcellular component during vegetative growth
